Dilated Heart MP:0004937
Mus musculus, Enrichr library MGI Mammalian Phenotype Level 4 2024

Set type: genes associated with a phenotype
Resource: http://www.informatics.jax.org/

Genes (27):
Abcc9, Abi1, Ace, Arid3b, Csnk2a1, Dnm1l, Fkbp1a, Flna, G6pdx, Hand1, Hsd17b7, Igf2r, Klf15, Lias, Lmod2, Mir1a-2, Mrgprd, Nox4, Pak4, Smarcd3, Speg, Sptan1, Srd5a3, Tnnt2, Ubp1,
Vcan, Wasl
